Organism: Homo sapiens
Source: Harmonizome
Chemical-gene interactions curated from literature

2'-deoxythymidylyl-(3'-5')-2'-deoxyadenosine: ACTA2, CDH1, MMP2, MMP9, NOTCH1, SNAI1
Atovaquone: CYP1A2, GSTP1
isopropamide iodide: SLC22A2
Gramicidin: GSTP1, KCNH2, MAPT, SLC5A6
cephalosporin C: ABCC4
  A cephalosporin antibiotic carrying a 3-acetoxymethyl substituent and a 6-oxo-N(6)-L-lysino group at position 7. (Chemical Entities of Biological Interest Ontology, CHEBI_15776)
Thiabendazole: CYP1A1, CYP1A2, CYP2C9, GCLC, MPO, NR1I2
  A member of the class of benzimidazoles carrying a 1,3-thiazol-4-yl substituent at position 2. A mainly post-harvest fungicide used to control a wide range of diseases including Aspergillus, Botrytis, Cladosporium and Fusarium. (Chemical Entities of Biological Interest Ontology, CHEBI_45979)
Progesterone Congeners: PGR
T 614: IL1B, IL6, TNF
MK 2206: AKT1, CASP3, EIF4EBP1, RPS6, SLC12A3
  An organic heterotricyclic compound that is [1,2,4]triazolo[3,4-f][1,6]naphthyridin-3(2H)-one substituted at positions 8 and 9 respectively by 4-(1-aminocyclobutyl)phenyl and phenyl groups. (Chemical Entities of Biological Interest Ontology, CHEBI_67271)
Desmosterol: CYP27A1, DHCR24, HMGCR, INSIG1, LDLR, SREBF1
  A cholestanoid that is cholesta-5,24-diene substituted by a beta-hydroxy group at position 3. It is an intermediate metabolite obtained during the synthesis of cholesterol. (Chemical Entities of Biological Interest Ontology, CHEBI_17737)
Yttrium: CACNA1G
  A rare earth metal atom that has formula Y. (Chemical Entities of Biological Interest Ontology, CHEBI_33331)
Molindone: PRL
oxiconazole: CYP19A1, GSTP1, SLC22A2
tegaserod: CYP1A2, CYP2D6, HTR4
Milrinone: CFTR, CRP, NOS1, TNF
  A member of the class of bipyridines that is 2-pyridone which is substituted at positions 3, 5, and 6 by cyano, pyrid-4-yl, and methyl groups, respectively. It is used (particularly intravenously, as the lactate) for the short-term management of severe heart failure. (Chemical Entities of Biological Interest Ontology, CHEBI_50693)
2-(2-chloro-4-iodophenylamino)-N-cyclopropylmethoxy-3,4-difluoro-5-bromobenzamide: BDNF, FGF1, MAPK1, MAPK3, NRG1
endosulfan sulfate: NR1I2
Sulfinic Acids: ALB
quercetin 3'-sulfate: TNF, VCAM1
  A quercetin sulfate with a sulfo group at position 3. (Chemical Entities of Biological Interest Ontology, CHEBI_17730)
Iohexol: AGT, CASP3
  A benzenedicarboxamide compound having N-(2,3-dihydroxypropyl)carbamoyl groups at the 1- and 3-positions, iodo substituents at the 2-, 4- and 6-positions and an N-(2,3-dihydroxypropyl)acetamido group at the 5-position. (Chemical Entities of Biological Interest Ontology, CHEBI_31709)
Mefloquine: ABCC1, ABCC4, CYP3A4, KCNH2, PTK2B
  A racemate composed of (+)-(11R,2'S)- and (-)-(11S,2'R)-enantiomers of mefloquine. An antimalarial agent which acts as a blood schizonticide; its mechanism of action is unknown. (Chemical Entities of Biological Interest Ontology, CHEBI_63609)
Amrinone: IL1B, TNF
Guanfacine: GH1, REN, SLC22A2
sitagliptin: DPP4, GCG, IL13
  A triazolopyrazine that exhibits hypoglycemic activity. (Chemical Entities of Biological Interest Ontology, CHEBI_40237)
Nitrogen Compounds: APOA4, CBS
Sesame Oil: IL1A
Echothiophate Iodide: ACHE, ALB, BCHE, NCEH1
bis(2-ethylhexyl) 2,3,4,5-tetrabromophthalate: PLIN1, PPARG
tomatidine: MAPK1, MAPK3, MMP2, MMP9, RELA
  A 3beta-hydroxy steroid resulting from the substitution of the 3beta-hydrogen of tomatidane by a hydroxy group. (Chemical Entities of Biological Interest Ontology, CHEBI_9629)
sucrose octasulfate: FGFR2
  An oligosaccharide sulfate that has formula C12H22O35S8. (Chemical Entities of Biological Interest Ontology, CHEBI_45560)

Collection: CTD Gene-Chemical Interactions
